ZNF540 (zinc finger protein 540)
Homo sapiens, ChEA3 tissue library, urinary

Content: genes co-expressed with the factor in samples of this tissue

Co-expressed genes (300):
FDXACB1 RP5-874C20.8 ZNF235 FAM221B ZNF566 CTD-2560C21.1 CTD-2006C1.13 FSD2 RP11-210K20.6 TMC5 ZNF461 DBP ABCB5 MARK2P6 SETP5 LRP2BP CENPCP1 CYLC1 SPAG7 NMNAT1P5 ZNF546 RP11-529A4.12 LRRC2 LRRC37A3 BPIFA3
AP000857.2 Z95114.7 ZNF570 OR52J2P CUL1P1 IGLVIV-65 RP11-236P24.1 OPALIN RFPL4AP1 AC106901.1 RP11-257K9.8 AC004066.2 ZSWIM2 DMAC2L AL022578.1 REXO1L12P DIRC1 IFT80 RP11-109L13.5 GXYLT1P2 ZNF844 FCF1P5 SAXO1 TSKS SLC22A10
SPATS1 RP11-119H12.5 RP11-24M17.5 RPL12P39 FGF6 RFESD AK7 CH17-39B16.2 U91328.2 RP11-435I10.5 RP3-369A17.6 OR10AK1P MTND4LP30 OR4R1P RPS3AP41 RP3-407E4.3 LA16C-306E5.1 C19orf48P RP11-493E3.2 PABPC1P12 RP11-49P4.7 TMEM59 AC104389.2 KNCN COQ10BP2
RP11-475E11.9 RP3-468K18.7 SRL RP4-808O4.2 MTND2P16 RP11-552J9.14 RP11-66N5.2 UBDP1 RP11-716D19.1 RP11-564H18.1 RP11-313I2.8 FRMD7 GXYLT1P1 CTD-2554C21.1 RP11-262M14.2 RP11-1099M24.8 U2AF1L4 GU182339.12 GU182347.12 TRAV8-2 RP11-107P7.2 RP11-481H12.1 RP11-56L13.6 CTD-2230M5.1 PTGR2
RP11-485B17.3 RAB11AP2 IGHVII-62-1 RP11-441G8.1 RP1-197O17.3 OR5BM1P MTND1P1 DUXAP11 RP11-529A4.15 RP11-790L1.3 CTD-2533K21.2 USP9YP27 DEFA7P MTND4LP19 RP11-17E15.1 AC007322.5 MTERF2 USP9YP11 RP11-1437A8.7 RP11-23E10.7 RP11-726G23.6 PAGE4 IGHVIII-5-1 RP11-932O9.3 RP11-100N3.2
IGHVII-65-1 RP1-91N13.1 RP11-490P13.2 PPP1R3E REXO1L10P RAB9AP2 RAB9AP5 USP9YP18 AF196972.10 RP13-34L8.8 RP11-552E4.4 GU182353.5 RP11-31H15.2 RP11-395E19.5 CTD-2331H12.9 AC005042.1 AC006499.9 AC008622.1 AC008641.1 AC010518.3 AC011380.1 AC012363.1 AC015818.6 AC016734.1 AC018902.1
AC022210.1 AC026449.1 AC055866.1 AC069499.1 AC073130.2 AC087499.8 AC096649.1 AC104581.1 AC105009.1 AC126407.1 AL135842.1 AL138751.1 AL158839.1 AL162426.1 AL356135.1 AP001888.1 CH17-184J24.2 CH17-184J24.3 CH17-184J24.4 CH17-220P3.1 CH17-220P3.2 CH17-220P3.3 CR759815.1 CR847794.1 CT476828.1
CT476828.10 CT476828.12 CT476828.13 CT476828.14 CT476828.16 CT476828.17 CT476828.18 CT476828.19 CT476828.2 CT476828.23 CT476828.24 CT476828.25 CT476828.3 CT476828.4 CT476828.6 CT476828.9 CTD-3216D2.4 DASS-397D15.4 GU182339.6 GU182354.3 GU182358.3 IGHD1-1 IGHD1-14 IGHD1-20 IGHD1-26
IGHD1-7 IGHD1OR15-1A IGHD1OR15-1B IGHD2-21 IGHD2-8 IGHD4-11 IGHD4-17 IGHD4-23 IGHD4-4 IGHD4OR15-4A IGHD4OR15-4B IGHD5-12 IGHD5-18 IGHD5-24 IGHD5-5 IGHD5OR15-5A IGHD5OR15-5B IGHD6-13 IGHD6-19 IGHD6-25 IGHD6-6 IGHD7-27 IGHV1OR16-2 IGHVIII-22-2 NMTRS-TGA3-1
OFD1P13Y RP1-66C13.2 RP11-144A16.5 RP11-145M9.2 RP11-157B13.10 RP11-23E10.5 RP11-324E6.8 RP11-32B5.4 RP11-432M8.4 RP11-467N20.8 RP11-483E23.12 RP11-536P16.11 RP11-733D4.2 RP6-166C19.17 RP6-166C19.18 RP6-166C19.20 RP6-166C19.23 SPDYE13 TRBD1 TRDD1 TRDD2 TRDD3 TSPY16P USP9YP24 WI2-1043J20.1
XXBAC-BCX105G6.11 MTND1P12 RP11-450H5.3 ELOCP12 ELOCP6 CDY8P USP9YP12 CH17-223I5.10 ELOCP10 ELOCP34 NEK8 RP11-390C19.1 RP11-1437A8.2 RP11-366N18.5 AC017019.1 GU182354.5 RPS29P28 LINC03052 RP11-683L23.6 RP11-586K12.7 ELOCP35 REXO1L9P RP11-248E9.4 HPRT1P3 TRDJ1
ZNF572 MTND4LP25 MTCYBP6 IGKV3-25 RP11-147B8.3 MTND3P3 AC010154.2 AC010086.5 AC092628.3 RP13-77O11.12 IGHVIII-5-2 IGHVIII-25-1 RP11-373F14.1 HCG19P IGKV3D-34 RP11-507A3.1 CTD-2054H24.1 HSFY7P HSFY8P ELOCP11 ELOCP16 TEX28P1 TEX28P2 HSPE1P5 PNPLA4P1
